regulation of establishment or maintenance of bipolar cell polarity
Candidozyma auris, Gene Ontology annotations

Any process that modulates the frequency, rate or extent of establishment or maintenance of bipolar cell polarity.

Identifier: GO:2000099
Parent terms: is a regulation of establishment or maintenance of cell polarity
Regulates: regulates establishment or maintenance of bipolar cell polarity
Child terms with annotated genes: regulation of establishment or maintenance of bipolar cell polarity regulating cell shape (7)
Aspect: biological process
Evidence codes: IEA electronic annotation

Genes annotated directly (2):
- B9J08_002497: acts upstream of or within, IEA
- B9J08_004116: acts upstream of or within, IEA

Further genes annotated to more specific terms (6):
B9J08_000822, B9J08_000984, B9J08_002053, B9J08_003241, B9J08_003868, TAO3
